Transcription factor: Zfp318 (zinc finger protein 318)
Species: Mus musculus
Database: DoRothEA, low-confidence levels D and E
Confidence scale: A (highest, curated) to E (lowest, predicted from motifs or co-expression)

Confidence D, positive mode of regulation (372):
6430548M08Rik, Abcc3, Abcg1, Abt1, Acvr1, Adamts14, Adamts6, Adar, Adgra2, Adgrf3, Adgrg3, Adgrv1, Aff1, Aig1, Aldh1a2, Ambra1, Amn1, Ampd3, Anapc5, Ank3, Anp32e, Anxa1, Anxa11, Anxa4, Ap4s1,
Appbp2, Areg, Arid1a, Arid3b, Arid5b, Arl4a, Asap1, Asic4, Atf3, Atp2b4, Atp6v0a1, B2m, Bach1, Bach2, Baiap2, Bcl3, Bhlhe40, Brd2, Btg2, Bzw2, Cacybp, Capn2, Ccdc150, Ccdc97, Ccl24,
Ccnd3, Cct6b, Cd53, Cd55, Cd55b, Cd63, Cdc14a, Cdc42bpa, Cdyl, Cep63, Cfap45, Chd2, Clec16a, Clic1, Cln8, Cmip, Cnih3, Cnst, Cped1, Cpne5, Creb3l2, Crkl, Crppa, Ctbs, Ctif,
Ctnna1, Ctps1, Cttn, Cux1, Cxxc5, Cyp4a10, Cyp4a30b, Cyp4a31, Cyp4a32, D1Pas1, Ddit4, Ddx3x, Ddx59, Depdc5, Dhx9, Dlgap1, Dnhd1, Dusp10, Dyrk1a, E2f3, Efhc1, Egln3, Ehd1, Eif4g3, Elf1,
Elf4, Emp3, Epas1, Ercc1, Ern1, Etfb, Etfbl, Etv1, Fam111a, Fggy, Fmnl1, Fnbp1, Fndc3b, Fos, Foxo3, Fpr1, Gabarapl1, Gadd45a, Galnt5, Ganc, Gbe1, Gdf15, Gdpd4, Glg1, Gprasp3,
Gse1, Gsn, Gtf2h1, Gtpbp2, Gypc, Hes1, Hk1, Hkdc1, Hlcs, Hps1, Hps5, Id2, Id3, Igf2bp3, Igf2r, Il23a, Ilf3, Inpp1, Ints7, Irf2bp2, Isg15, Itfg1, Itgb1, Itgb5, Itpr1,
Itpr2, Jmjd1c, Kcnh2, Kdm6b, Kif13a, Klf6, Klf9, Knl1, Krt8, Ksr1, Lamtor5, Laptm4b, Ldlr, Lgals1, Lhfpl2, Lima1, Limd1, Lipc, Litaf, Lmna, Lrba, Lrrc41, Ltbp1, Lyrm1, Mad2l1bp,
Madd, Mafg, Magohb, Man2a2, Map1lc3b, Marchf2, Mars1, Mast2, Mbd6, Mbnl2, Mdm2, Mdm4, Med15, Mef2c, Mical2, Mindy1, Mov10, Mov10l1, Mpp1, Mrc2, Mrpl1, Mrpl48, Mrps10, Mrps27, Msantd3,
Mthfr, Mtmr4, Mtss1, Mxi1, Myb, Myo18b, Nabp1, Nampt, Nav2, Ncoa7, Nedd4l, Nfia, Nfix, Nkiras1, Nmi, Nop58, Npl, Nr2f2, Nr4a2, Nr4a3, Nucb2, Pafah2, Pcbp1, Pcsk6, Pcx,
Pcyt1a, Pde4a, Pdik1l, Pfkfb2, Phf12, Picalm, Pik3cd, Pip4k2a, Pip5kl1, Pkm, Pla2g6, Pld3, Plec, Plekha2, Pmaip1, Pou2f1, Ppcdc, Ppp1r15a, Ppp1r9b, Prkar2b, Proser2, Prpf31, Prrc2a, Psma3, Psmb9,
Ptp4a2, Ptprj, Pus10, Pxn, Rab11fip1, Rab27a, Rab31, Rac2, Rapgef6, Rasgrp3, Rbck1, Rbm39, Rcsd1, Reln, Rere, Rho, Rhobtb3, Rhog, Rhoh, Ric1, Rmi2, Rp1, Rpgr, Rpl3, Rps6kc1,
Rtn4, Rufy3, Runx1, S100pbp, S100z, Sack1a, Sae1, Samd4, Scarb1, Sde2, Sdsl, Sectm1a, Sectm1b, Sema4d, Septin9, Serpinh1, Sh3bp5, Siglec15, Slc12a8, Slc1a5, Slc22a23, Slc2a1, Slc3a2, Slc7a11, Slc7a8,
Smap2, Snap23, Son, Sox6, Spata1, Spats2l, Spred2, Srp54a, Srp54b, Srp54c, Ssbp3, Ssh1, St7, Stat1, Ston2, Stxbp5, Supv3l1, Syngap1, Tagln2, Tbc1d14, Tbc1d31, Tceanc, Tcn2, Tgfbr3, Tgif1,
Tgm3, Thada, Tlk1, Tm2d1, Tm4sf19, Tm9sf4, Tmem120b, Tmem144, Tmem245, Tnfaip3, Tnfaip8, Tnfaip8l1, Tnfsf9, Trank1, Trib3, Trim69, Trub2, Tti2, Ttll4, Tubb2a, Txnrd1, Ubac1, Ubc, Ube2d3, Ube2o,
Usf1, Usp2, Usp32, Usp48, Usp6nl, Vamp5, Vps13d, Wars1, Wbp4, Wdr74, Wee1, Wt1, Ypel5, Zbtb38, Zc3h4, Zc3hav1, Zeb2, Zfp143, Zfp36l1, Zfp36l2, Zfp608, Zfp655
